Organism: Sus scrofa
Source: Gene Ontology annotations
Aspect: cellular component
Evidence codes: IBA biological aspect of ancestor; IEA electronic annotation

Genes annotated directly (3):
- ACVRL1: part of, IBA
- BMP2 (bone morphogenetic protein 2): part of, IEA
- HJV (hemojuvelin BMP co-receptor): part of, IEA

GO term: BMP receptor complex
A protein complex that acts as a receptor for bone morphogenetic proteins (BMPs); a homo- or heterodimer of type I and/or type II BMP receptor subunits.
Identifier: GO:0070724
Synonyms: bone morphogenetic protein receptor complex
Parent terms: is a plasma membrane signaling receptor complex
